Organism: Escherichia coli K-12 MG1655
Source: iModulonDB, dataset modulome
Method: independent component analysis of an RNA expression compendium
Expression variance explained: 0.05%

Member genes:
- ompL (b3875): putative outer membrane porin L [Cell wall/membrane/envelope biogenesis]
- yihO (b3876): putative sulfoquinovose transporter [Carbohydrate transport and metabolism]
- yihP (b3877): putative 2,3-dihydroxypropane-1-sulfonate export protein [Carbohydrate transport and metabolism]
- yihQ (b3878): sulfoquinovosidase [Carbohydrate transport and metabolism]
- yihR (b3879): putative aldose 1-epimerase YihR [Carbohydrate transport and metabolism]
- yihS (b3880): sulfoquinovose isomerase [Carbohydrate transport and metabolism]
- yihT (b3881): 6-deoxy-6-sulfofructose-1-phosphate aldolase [Carbohydrate transport and metabolism]
- yihU (b3882): 3-sulfolactaldehyde reductase [Lipid transport and metabolism]
- yihV (b3883): 6-deoxy-6-sulfofructose kinase [Nucleotide transport and metabolism]

iModulon: Sulfoquinovose iModulon
Regulator: CsqR
Function: Sulfoquinovose transport and catabolism
Category: Carbon Metabolism
Overlap with the known regulon: precision 44%, recall 80%
